ATP2B2
Homo sapiens, miEAA, NPInter mature

microRNAs (14):
- hsa-miR-101-3p
- hsa-miR-137-3p
- hsa-miR-139-3p
- hsa-miR-144-3p
- hsa-miR-181a-3p
- hsa-miR-181b-5p
- hsa-miR-181c-3p
- hsa-miR-181d-5p
- hsa-miR-183-3p
- hsa-miR-203a-3p
- hsa-miR-2114-3p
- hsa-miR-3174
- hsa-miR-4262
- hsa-miR-653-5p
